microRNA set: GO0050729 positive regulation of inflammatory response
Species: Mus musculus
Database: miEAA, miRWalk GO mature

microRNAs (9):
- mmu-let-7e
- mmu-let-7e-5p
- mmu-miR-19b-3p
- mmu-miR-1a-3p
- mmu-miR-324-3p
- mmu-miR-362-5p
- mmu-miR-375-3p
- mmu-miR-425-5p
- mmu-miR-466h-5p
